Set: mice-transgenic
Species: Homo sapiens
Database: Harmonizome dataset Phosphosite Textmining Biological Term Annotations
Set type: biological term
Association: protein-biological term associations by occurrence of biological term in abstracts of publications describing phosphosite on protein
Measurement: association by text-mining

Genes (285):
EPOR, GCH1, EIF4EBP1, RPS6, MAPT, NFKBIA, KIF17, PER2, TBXA2R, PRKCD, EZR, BRSK2, RIMS1, PIK3R1, TRPV1, H2AX, SREBF1, ERBB2, NTRK2, ZAP70, LCK, ARPP21, KIT, TIAM1, SLC9A1,
KRT18, SMC1A, ACACA, YAP1, RUNX2, BCAR1, MAPK1, RPS6KA1, SETDB1, KAT5, RHOA, MARCKS, DPYSL2, WAS, PDPK1, PIN1, CDK1, GSK3A, LYN, CCND1, TPM1, TNNT2, MAPK8, CDKN1B, FGFR1,
H3C1, ESR1, RARA, MDM2, BATF, CFL1, DUSP29, OPTN, RAF1, TP53, RPS6KB1, TACC3, NEU3, DAB1, NEUROD1, MACF1, KLF10, JUN, RUNX1, GRIN2B, RYR2, STMN1, CPEB1, TRIM28, CDK2,
HTT, NFATC1, SNCA, TNNI3, EGFR, MITF, CTTN, PAG1, CHEK1, ETS1, AGTR1, BAD, HCLS1, DYRK1A, FCER1G, BLK, CACNA1C, ATXN1, SRC, PKN1, STAR, ABL1, MSN, GATA4, CDKN1A,
CRTC2, SNAP25, MAPK11, NGEF, CELF1, MCL1, H3-3B, MECP2, CEBPA, IL4R, SH2B3, BTK, FADD, IL6ST, STAT3, AR, SLC12A5, RAP1B, L1CAM, PTPN5, LEPR, FYN, SSH2, OLIG2, G6PD,
RET, EPHA2, PDE6G, HBP1, PLCG1, PTK2, AKT1, CD4, ELK4, PTPRE, STAT1, RB1, JUNB, CD247, NF2, SHC1, CRYAB, NOS3, NRIP1, SPN, PAK1, BAZ1B, IRS1, ELK1, XRCC6,
PSEN1, FOXO4, CHUK, MBP, TNK2, IKBKB, PRKD1, LAT, PML, RGS9, PDE6H, DNM1L, KCNJ11, MYC, MYD88, EP300, CAMK2A, NEUROG2, NDEL1, ELK3, AKT1S1, STAT5A, ATM, CCNE1, CDC34,
CBL, ADAM17, VASP, POU3F2, MARK1, ETS2, CALM1, PRKCZ, NCOA3, INPPL1, DAB2, PLN, INSR, KRT8, NUMB, MYBPC3, SDC4, NTRK1, PTPRA, MKNK1, EPHA4, SDC1, GABRG2, KCND3, DEF6,
H2BC15, CREB1, MCU, KCNN4, RELA, RDX, PTEN, HDAC7, MYL2, BIRC5, JAK2, PPP1R1B, AICDA, BCL2L11, MET, GSK3B, MAPK3, TH, GRIN2A, PPP1R1A, VAV1, RCAN1, PBK, HDAC5, AQP2,
RHO, TRPC6, LRRK2, CEACAM1, SYK, AQP4, PDC, PPP1CA, SIRT1, FOXO1, CD79A, SLC12A3, CD19, FOSB, SNCB, STAT4, GRIN1, RYR1, MTOR, MAP4, MIF, PRKAA1, CREBBP, CDC25A, MARCKSL1,
STARD10, SH3GL1, CTNNB1, CEBPB, GRIA1, PECAM1, PRKCA, FOS, HDAC2, DOCK6, MAP2K6, HIF1A, HSPB6, PXN, DLG4, ACACB, PPARGC1A, CYTH1, PPP2CA, FOXO3, IRF4, SET, CASP9, GATA1, MARK2,
SCNN1B, APP, RGS10, EIF2S1, EIF4E, MAPK7, PRKAA2, ADCY3, PPARG, PDGFRA
